# positive regulation by virus of viral protein levels in host cell

Organism: Sus scrofa
Source: Gene Ontology annotations
Aspect: biological process
Evidence codes: IEA electronic annotation

Any process where the infecting virus increases the levels of viral proteins in a cell.

Genes annotated directly (2):
- HACD3 (3-hydroxyacyl-CoA dehydratase 3): involved in, IEA
- TBC1D20 (TBC1 domain family member 20): involved in, IEA

Identifier: GO:0046726
Synonyms: positive regulation of viral protein levels; up regulation of viral protein levels in host cell; up-regulation of viral protein levels in host cell; upregulation of viral protein levels in host cell
Parent terms: is a regulation by virus of viral protein levels in host cell; is a positive regulation of viral process
